Organism: Homo sapiens
Source: miEAA, miRTarBase mature

microRNAs (6):
hsa-miR-18a-3p, hsa-miR-19b-3p, hsa-miR-7-5p, hsa-miR-26b-5p, hsa-miR-186-5p, hsa-miR-19a-3p

microRNA set: GINS1
